# Cocaine Action Pathway

Organism: Mus musculus
Source: SMPDB, Enrichment Map gene sets
Note: members projected from human orthologs

Genes (25):
Adra1a, Atp1a1, Atp1a2, Atp1a3, Atp1b1, Atp1b2, Atp1b3, Cacna1a, Cacna2d2, Cacnb1, Chrna4, Chrnb2, Drd1, Grin1, Grin2a, Htr1a, Kcnd2, Oprm1, Pcsk2, Pomc, Scn10a, Scn1b, Slc6a2, Slc6a3, Slc6a4

Identifier: SMP0000395
